mmu-miR-433
Mus musculus, miRecords validated targets

Validated targets (2):
- Nr3c1 (nuclear receptor subfamily 3, group C, member 1): PMID 22128032
- Rtl1 (retrotransposon Gaglike 1): PMID 15854907
